microRNA set: response to glucose (GO:0009749)
Species: Homo sapiens
Database: miEAA, GO Annotations indirect mature

microRNAs (440):
hsa-miR-20b-5p, hsa-miR-873-3p, hsa-miR-149-5p, hsa-miR-203a-3p, hsa-miR-642a-5p, hsa-miR-7-2-3p, hsa-miR-6796-3p, hsa-miR-6769a-3p, hsa-miR-124-3p, hsa-miR-6811-3p, hsa-miR-3149, hsa-miR-2681-5p, hsa-miR-130a-3p, hsa-miR-6756-5p, hsa-miR-26a-1-3p, hsa-miR-548f-5p, hsa-miR-195-5p, hsa-miR-3689c, hsa-miR-493-5p, hsa-miR-30c-1-3p, hsa-miR-206, hsa-miR-3921, hsa-miR-548x-5p, hsa-miR-24-1-5p, hsa-miR-6828-3p,
hsa-miR-627-3p, hsa-miR-4655-5p, hsa-miR-3666, hsa-miR-3941, hsa-miR-3929, hsa-miR-301b-5p, hsa-let-7f-5p, hsa-miR-5193, hsa-miR-4659b-3p, hsa-miR-4739, hsa-miR-211-3p, hsa-miR-4537, hsa-miR-619-5p, hsa-miR-520h, hsa-miR-6719-3p, hsa-miR-29b-1-5p, hsa-miR-5692b, hsa-miR-3180-5p, hsa-miR-377-5p, hsa-miR-4276, hsa-miR-3685, hsa-miR-1305, hsa-miR-3165, hsa-miR-6825-5p, hsa-miR-378a-5p,
hsa-miR-18a-3p, hsa-miR-623, hsa-miR-8084, hsa-miR-6810-3p, hsa-miR-519d-3p, hsa-miR-184, hsa-miR-3913-3p, hsa-miR-30b-3p, hsa-miR-125a-3p, hsa-miR-27b-3p, hsa-miR-19a-3p, hsa-miR-32-3p, hsa-miR-651-5p, hsa-miR-448, hsa-miR-3689e, hsa-miR-4753-5p, hsa-miR-6754-5p, hsa-miR-193b-3p, hsa-miR-3117-3p, hsa-miR-4756-5p, hsa-miR-16-5p, hsa-miR-324-3p, hsa-miR-6778-3p, hsa-miR-133a-5p, hsa-miR-302a-3p,
hsa-miR-93-3p, hsa-miR-3689f, hsa-miR-1247-5p, hsa-miR-32-5p, hsa-miR-150-5p, hsa-miR-92a-2-5p, hsa-miR-3928-5p, hsa-miR-361-3p, hsa-miR-4637, hsa-miR-4728-5p, hsa-miR-8063, hsa-miR-5589-3p, hsa-miR-7-1-3p, hsa-miR-374b-5p, hsa-miR-766-3p, hsa-miR-6821-3p, hsa-miR-130b-3p, hsa-miR-6516-5p, hsa-miR-8083, hsa-miR-182-5p, hsa-miR-548aj-5p, hsa-miR-202-3p, hsa-miR-380-3p, hsa-miR-765, hsa-miR-4717-5p,
hsa-miR-429, hsa-miR-488-5p, hsa-miR-487b-3p, hsa-miR-6499-3p, hsa-miR-30a-5p, hsa-miR-193a-3p, hsa-miR-6728-3p, hsa-miR-5700, hsa-miR-616-5p, hsa-miR-4686, hsa-miR-149-3p, hsa-miR-4644, hsa-miR-4804-5p, hsa-miR-3692-5p, hsa-miR-3913-5p, hsa-miR-15a-5p, hsa-miR-6738-3p, hsa-miR-4531, hsa-miR-7849-3p, hsa-miR-214-5p, hsa-miR-3169, hsa-miR-30d-3p, hsa-miR-4441, hsa-miR-4450, hsa-miR-299-5p,
hsa-miR-887-5p, hsa-miR-6780a-5p, hsa-miR-4295, hsa-miR-4299, hsa-miR-3689a-3p, hsa-miR-1295b-3p, hsa-miR-297, hsa-miR-217-5p, hsa-miR-3924, hsa-miR-200b-3p, hsa-miR-211-5p, hsa-miR-302c-3p, hsa-miR-6806-3p, hsa-miR-548c-3p, hsa-miR-6131, hsa-miR-34c-5p, hsa-miR-5003-3p, hsa-miR-3652, hsa-miR-6506-5p, hsa-miR-4653-5p, hsa-miR-30e-3p, hsa-miR-1910-3p, hsa-miR-196b-3p, hsa-miR-609, hsa-miR-29a-3p,
hsa-miR-6733-3p, hsa-miR-196a-5p, hsa-miR-4778-5p, hsa-miR-519a-3p, hsa-miR-1225-3p, hsa-miR-3689b-5p, hsa-miR-30c-2-3p, hsa-miR-7-5p, hsa-miR-6807-3p, hsa-miR-30b-5p, hsa-miR-5680, hsa-miR-1468-3p, hsa-miR-760, hsa-miR-4300, hsa-miR-6857-5p, hsa-miR-5003-5p, hsa-miR-5691, hsa-miR-138-5p, hsa-miR-302d-3p, hsa-miR-4731-5p, hsa-miR-5582-5p, hsa-miR-485-3p, hsa-miR-198, hsa-miR-301a-3p, hsa-miR-7111-3p,
hsa-miR-520c-3p, hsa-miR-190a-3p, hsa-miR-93-5p, hsa-miR-519b-3p, hsa-miR-34a-5p, hsa-miR-127-5p, hsa-miR-128-3p, hsa-miR-576-5p, hsa-miR-6794-3p, hsa-miR-4755-5p, hsa-miR-513c-3p, hsa-miR-520d-3p, hsa-miR-411-3p, hsa-miR-6881-3p, hsa-miR-26b-5p, hsa-miR-20a-5p, hsa-miR-5006-3p, hsa-miR-6779-5p, hsa-miR-520b-3p, hsa-miR-4495, hsa-miR-548ax, hsa-miR-4279, hsa-miR-3622a-5p, hsa-miR-8485, hsa-miR-551b-3p,
hsa-miR-657, hsa-miR-497-5p, hsa-miR-379-3p, hsa-miR-373-5p, hsa-miR-4759, hsa-miR-4504, hsa-miR-6788-5p, hsa-miR-1264, hsa-miR-1228-3p, hsa-miR-15b-5p, hsa-miR-513a-3p, hsa-miR-6730-3p, hsa-miR-301a-5p, hsa-miR-6776-5p, hsa-miR-489-3p, hsa-miR-3130-3p, hsa-miR-5089-5p, hsa-miR-6892-3p, hsa-miR-302e, hsa-let-7i-5p, hsa-miR-4478, hsa-miR-24-3p, hsa-miR-766-5p, hsa-miR-30a-3p, hsa-miR-3660,
hsa-miR-620, hsa-miR-3161, hsa-miR-383-3p, hsa-miR-512-3p, hsa-miR-5589-5p, hsa-let-7a-5p, hsa-miR-586, hsa-miR-421, hsa-miR-1245a, hsa-miR-34b-5p, hsa-miR-363-5p, hsa-miR-374a-5p, hsa-miR-106a-5p, hsa-let-7d-5p, hsa-miR-204-5p, hsa-miR-4429, hsa-miR-3938, hsa-miR-4793-3p, hsa-miR-6749-3p, hsa-miR-99a-3p, hsa-miR-3686, hsa-miR-4435, hsa-miR-6511a-5p, hsa-miR-5591-5p, hsa-miR-1270,
hsa-miR-3650, hsa-miR-548g-5p, hsa-miR-329-3p, hsa-miR-6889-5p, hsa-miR-3121-3p, hsa-miR-1295b-5p, hsa-miR-98-5p, hsa-miR-4789-5p, hsa-miR-1913, hsa-miR-491-5p, hsa-miR-6785-5p, hsa-miR-302b-3p, hsa-miR-1912-3p, hsa-miR-920, hsa-miR-6514-3p, hsa-miR-650, hsa-miR-542-3p, hsa-miR-4659b-5p, hsa-miR-520e-3p, hsa-miR-6509-3p, hsa-miR-6832-3p, hsa-miR-369-3p, hsa-miR-4306, hsa-miR-4455, hsa-miR-1277-5p,
hsa-miR-106b-5p, hsa-miR-5192, hsa-miR-320c, hsa-miR-6801-3p, hsa-miR-551a, hsa-miR-519c-3p, hsa-miR-2276-5p, hsa-miR-6838-5p, hsa-miR-4776-3p, hsa-miR-218-5p, hsa-miR-3529-3p, hsa-miR-320a-3p, hsa-miR-3163, hsa-miR-6513-5p, hsa-miR-520a-5p, hsa-miR-484, hsa-miR-6799-5p, hsa-miR-613, hsa-miR-4742-3p, hsa-miR-6086, hsa-miR-185-5p, hsa-miR-4726-3p, hsa-miR-186-3p, hsa-miR-4430, hsa-miR-6768-3p,
hsa-miR-145-5p, hsa-miR-3689a-5p, hsa-miR-338-3p, hsa-miR-4526, hsa-miR-544a, hsa-miR-3190-5p, hsa-miR-371b-5p, hsa-let-7g-5p, hsa-miR-4458, hsa-miR-373-3p, hsa-miR-603, hsa-miR-4789-3p, hsa-miR-3606-3p, hsa-miR-4263, hsa-miR-3689b-3p, hsa-miR-331-3p, hsa-miR-6835-3p, hsa-miR-520g-3p, hsa-miR-301b-3p, hsa-miR-4698, hsa-miR-2277-3p, hsa-miR-4326, hsa-miR-539-5p, hsa-miR-548aw, hsa-miR-3613-3p,
hsa-let-7c-5p, hsa-miR-92b-3p, hsa-miR-454-3p, hsa-miR-99b-3p, hsa-miR-520a-3p, hsa-miR-3122, hsa-miR-5590-5p, hsa-miR-6780a-3p, hsa-miR-92a-3p, hsa-miR-4257, hsa-miR-1205, hsa-miR-6772-5p, hsa-miR-320b, hsa-miR-767-5p, hsa-miR-4639-5p, hsa-let-7b-5p, hsa-miR-431-5p, hsa-miR-4436b-5p, hsa-miR-615-3p, hsa-miR-423-3p, hsa-miR-384, hsa-miR-424-5p, hsa-miR-375-3p, hsa-miR-525-5p, hsa-miR-509-3-5p,
hsa-miR-3065-5p, hsa-miR-656-3p, hsa-miR-330-5p, hsa-miR-19b-3p, hsa-miR-4501, hsa-miR-362-3p, hsa-miR-1827, hsa-miR-135a-5p, hsa-miR-1252-3p, hsa-miR-324-5p, hsa-miR-877-3p, hsa-miR-6071, hsa-miR-4667-3p, hsa-miR-200c-3p, hsa-miR-148b-3p, hsa-miR-539-3p, hsa-miR-9-5p, hsa-miR-5580-3p, hsa-miR-891b, hsa-miR-648, hsa-let-7e-5p, hsa-miR-4418, hsa-miR-8079, hsa-miR-4528, hsa-miR-3184-3p,
hsa-miR-6726-5p, hsa-miR-449a, hsa-miR-4717-3p, hsa-miR-1226-3p, hsa-miR-4749-3p, hsa-miR-5692c, hsa-miR-4469, hsa-miR-1-5p, hsa-miR-3612, hsa-miR-410-3p, hsa-miR-6745, hsa-miR-455-3p, hsa-miR-6515-3p, hsa-miR-372-3p, hsa-miR-3919, hsa-miR-4423-3p, hsa-miR-1273h-5p, hsa-miR-143-3p, hsa-miR-320d, hsa-miR-562, hsa-miR-2467-3p, hsa-miR-4270, hsa-miR-3609, hsa-miR-6771-3p, hsa-miR-4659a-5p,
hsa-miR-567, hsa-miR-4659a-3p, hsa-miR-1-3p, hsa-miR-146a-3p, hsa-miR-132-3p, hsa-miR-216a-5p, hsa-miR-197-3p, hsa-miR-17-5p, hsa-miR-450a-1-3p, hsa-miR-4499, hsa-miR-7106-5p, hsa-miR-4290, hsa-miR-629-5p, hsa-miR-1321, hsa-miR-155-3p, hsa-miR-6875-3p, hsa-miR-558, hsa-miR-6805-3p, hsa-miR-4793-5p, hsa-miR-7159-5p, hsa-miR-5011-5p, hsa-miR-3688-3p, hsa-miR-6766-5p, hsa-miR-4302, hsa-miR-4500,
hsa-miR-1298-5p, hsa-miR-675-3p, hsa-miR-1203, hsa-miR-3194-3p, hsa-miR-6883-5p, hsa-miR-526b-3p, hsa-miR-892b, hsa-miR-6790-3p, hsa-miR-33a-5p, hsa-miR-6777-5p, hsa-miR-505-3p, hsa-miR-548ao-5p, hsa-miR-155-5p, hsa-miR-509-5p, hsa-miR-3665
